Gene list: HP_MODERATE_MYOPIA
Species: Homo sapiens
Database: MSigDB 2026.2.Hs, Human Phenotype Ontology
Description: Moderate myopia. A moderate form of myopia with refractive error of between -3.00 and -6.00 diopters. []
Exact source: HP:0031624

Members (9):
- ASPH (aspartate beta-hydroxylase)
- BBS2 (Bardet-Biedl syndrome 2)
- COL9A3 (collagen type IX alpha 3 chain)
- FLNA (filamin A)
- H4C3 (H4 clustered histone 3)
- H4C5 (H4 clustered histone 5)
- PDE6B (phosphodiesterase 6B)
- TBC1D32 (TBC1 domain family member 32)
- UBAP1L (ubiquitin associated protein 1 like)
